Organism: Gallus gallus
Source: Gene Ontology annotations
Aspect: cellular component
Evidence codes: IEA electronic annotation

Genes annotated directly (1):
- RASSF9 (Ras association domain family member 9): located in, IEA

Further genes annotated to more specific terms (16):
- AFTPH (aftiphilin)
- AP1B1 (adaptor related protein complex 1 beta 1 subunit)
- AP1G1 (adaptor related protein complex 1 gamma 1 subunit)
- AP1M1 (adaptor related protein complex 1 mu 1 subunit)
- AP1S2 (adaptor related protein complex 1 sigma 2 subunit)
- AP1S3 (adaptor related protein complex 1 sigma 3 subunit)
- AP2B1 (adaptor related protein complex 2 beta 1 subunit)
- AP4B1 (adaptor related protein complex 4 beta 1 subunit)
- CLBA1 (clathrin binding box of aftiphilin containing 1)
- CLTA (clathrin light chain A)
- CLTB (clathrin light chain B)
- CLTC (clathrin heavy chain)
- CLTCL1 (clathrin, heavy chain-like 1)
- LOC107050649 (AP-1 complex subunit sigma-1A-like)
- SLC18A3 (solute carrier family 18 member A3)
- SYNRG (synergin gamma)

GO term: trans-Golgi network transport vesicle membrane
The lipid bilayer surrounding a vesicle transporting substances between the trans-Golgi network and other parts of the cell.
Identifier: GO:0012510
Synonyms: TGN transport vesicle membrane; trans-Golgi network constitutive secretory pathway transport vesicle membrane
Parent terms: is a transport vesicle membrane; is a Golgi-associated vesicle membrane; is a clathrin-coated vesicle membrane; part of trans-Golgi network transport vesicle
Child terms with annotated genes: clathrin coat of trans-Golgi network vesicle (15); cytoplasmic side of trans-Golgi network transport vesicle membrane (1)
